Organism: Homo sapiens
Source: miEAA, miRPathDB WikiPathways mature

microRNAs (15):
- hsa-miR-1246
- hsa-miR-30a-5p
- hsa-let-7b-5p
- hsa-miR-4777-5p
- hsa-miR-6505-5p
- hsa-let-7f-2-3p
- hsa-miR-185-5p
- hsa-miR-1265
- hsa-miR-143-3p
- hsa-miR-206
- hsa-miR-632
- hsa-miR-125a-5p
- hsa-miR-3138
- hsa-miR-1279
- hsa-miR-548ao-3p

microRNA set: Glycogen Synthesis and Degradation
